Organism: Homo sapiens
Source: ChEA3 tissue library, endocrine glands
Content: genes co-expressed with the factor in samples of this tissue

Co-expressed genes (300):
TUBBP10, CDC20, RP11-277B15.1, RP11-409K15.1, RMI2, RP11-272G22.2, MTCO2P15, TUBB7P, RP11-570P14.1, RP11-972K6.1, HMGN2P27, RP11-820K3.2, SLC17A8, DEPDC5, ERP29P1, CDC20P1, RP11-555K12.2, DAZAP2P1, PTTG2, RPL21P28, TRMT61B, RP11-211N8.3, PMS2P5, RGPD4, RPS2P35,
LRFN1, AC008264.4, RPL29P33, RP11-196I18.3, OSR2, RPSAP17, RP11-509M23.1, ONECUT1, CRYBB2, AC090804.1, RPS2P52, CHCHD6, KCTD21, RPL21P131, RPL5P6, RP4-673D20.3, YBEY, CTD-2192J16.24, CDK4P1, AKR1D1, C2orf80, RP11-313P13.4, TIGD5, POLE3, OTUB2,
BLOC1S4, EEF1A1P42, GTSE1, HNRNPCP4, NSUN7, CCDC28B, PATE4, COPS7A, RP11-79P5.3, CNGA1, CCDC34, ZNF749, MRPL50P2, CPSF3, HOXA7, GPR26, IFI35, CFAP418, GLI4, CUL7, RP11-104D3.2, NUDT15, DPF2, PFDN1, MIGA2,
ZNF239, LYAR, RFC2, RPUSD2, ZC3H18, RP11-180P8.5, TPSB2, CTD-2583A14.9, SPDYA, AL022067.1, CHCHD5, RP11-864G5.1, HDHD3, MTCO3P21, THNSL1, SPIN4, CDT1, UPK3B, TST, BSCL2, GAP43, IMPG2, PDF, RPL31P7, PLA2G4D,
CCT7, USP9YP4, COMMD7, CTD-2369P2.12, DDX56, MPST, FOXD2, EXOSC3, INTS12, TP53RK, TRIM6, PSMA7, MTHFS, PEX11B, APEX2, VSIR, ST20-MTHFS, RPL36AP26, RPS7P15, AC009060.2, RP11-166B2.1, EXOSC3P1, APOH, EEF1B2P3, HSPE1P11,
GPT2, HMGN2, HMGN2P4, ACTR3C, C8orf76, H2AZ1, CTNNBIP1, PCDHA5, BANP, RIN1, MIS18A, AC079753.4, FNDC10, EEF1A1P38, ATG9A, GPRASP2, DLAT, RPL7AP31, COMMD8, DNAH9, SYNGR1, RP11-6K23.1, ZNF326, FAM234A, RP11-597G23.1,
ATG4B, CLUL1, MSI1, STX1B, AC068044.1, ZBTB45, FAM153A, MAML3, CAVIN3, SHARPIN, MRPS26, NADK2, RP11-393N4.2, TMEM132B, RP11-477G18.1, SPMIP5, PORCN, TIRAP, RP11-326E7.1, ASPSCR1, PCDHA9, OPA3, GOLPH3L, PTTG1, VSX1,
RP11-364L4.1, RPSAP69, FAU, BCL7A, LIN37, HSPA9P1, ARL5C, CHKB-CPT1B, WDR97, DDT, RPS2P4, PEBP1P2, CLNK, CENPN, RP11-44F14.1, RP11-209M4.1, ZFAND4, MED18, WDR12, RHOF, KBTBD8, ARNT, AC098614.2, CTD-2547L16.3, RAD9B,
SMC2, SYT15, DHRS12, UQCC3, ZNF19, TUBB4B, RPS23P8, SIKE1, RPS2P46, C1orf52, TMEM126B, FXN, LEAP2, NDUFS3, UBIAD1, SENP3-EIF4A1, HYCC1, WDR45, CTB-159G17.3, ZNF69, RP1-182O16.1, KRT15, LGSN, COA1, SPSB4,
RAB9A, RPS9P1, ANKRD10, TGFB2, PCBD2, RP11-506B6.7, NDUFS8, KLHL27, TRIM65, TRHDE, PRELID1, FBXO5, BUD23, RP13-198D9.4, RPSAP49, PHF20, PLPP5, MRFAP1L1, COX8A, SLC22A20P, NDUFA11, DSTNP2, KNOP1, BANF1P3, UBE2E3,
SLCO1A2, PRC1, IFNLR1, TRIP10, EIF2S2P4, PMS2, NDE1, FAR2P2, UFC1, SHANK1, VPS54, RHNO1, RP11-16L9.1, CCNJL, SH3BP2, ORC1, TACC3, POLR2A, STIP1, FAM153CP, GIMAP2, BSND, CFDP1, ORAI1, IL17RE,
SVBP, DCPS, HEMK2, HSP90AA2P, POPDC1, RPL24P2, ITFG2, RP11-231P20.2, CTRC, RP11-849H4.2, LRRC74BNL, RRP7A, APEX1, AC017081.1, AC017081.3, ELP4, RPS7P10, RP11-253E3.1, PDS5B, RHOJ, SIVA1, NPAP1P2, ZNF816, PMS2P2, TAS2R4

Transcription factor: OTX1 (orthodenticle homeobox 1)
